# high-affinity L-arginine transmembrane transporter activity

Organism: Rattus norvegicus
Source: Gene Ontology annotations
Aspect: molecular function
Evidence codes: IBA biological aspect of ancestor; ISO sequence orthology; ISS sequence or structural similarity

Enables the transfer of arginine from one side of a membrane to the other. In high-affinity transport the transporter is able to bind the solute even if it is only present at very low concentrations.

Genes annotated directly (2):
- Slc25a29 (solute carrier family 25 member 29): enables, ISS; IBA; ISO
- Slc7a2 (solute carrier family 7 member 2): enables, ISO

Identifier: GO:0005289
Synonyms: high affinity arginine transmembrane transporter activity; high-affinity arginine transmembrane transporter activity
Parent terms: is a high-affinity basic amino acid transmembrane transporter activity; is a L-arginine transmembrane transporter activity
